Organism: Caenorhabditis elegans
Source: Gene Ontology annotations
Aspect: cellular component
Evidence codes: IDA direct assay

Genes annotated directly (1):
- unc-78 (Actin-interacting protein 1): located in, IDA PMID:12953066; IDA (part of body wall muscle cell) PMID:18984629

Further genes annotated to more specific terms (25):
- C29F5.1 (START domain-containing protein)
- ccch-1 (C3H1-type domain-containing protein)
- csq-1 (Calsequestrin)
- dgtr-1 (Acyltransferase)
- emc-2 (ER membrane protein complex subunit 2)
- F44A2.5 (MIF4G domain-containing protein)
- F57C2.5 (Strictosidine synthase conserved region domain-containing protein)
- itr-1 (Inositol 1,4,5-trisphosphate receptor itr-1)
- jph-1 (Junctophilin-1)
- K07F5.22 (Protein kish)
- K08C7.6 (GLPGLI family protein)
- mekk-3 (non-specific serine/threonine protein kinase)
- ndx-1 (Putative nudix hydrolase 1)
- oig-2 (Ig-like domain-containing protein)
- pmr-1 (Calcium-transporting ATPase)
- ptp-1 (Tyrosine-protein phosphatase 1)
- rnf-121 (E3 ubiquitin ligase rnf-121)
- sca-1 (Calcium-transporting ATPase)
- slc-17.1 (Sialin)
- spcs-2 (Signal peptidase complex subunit 2)
- T03G6.3 (Ectonucleotide pyrophosphatase/phosphodiesterase family member 6)
- tric-1B.1 (Trimeric intracellular cation channel type 1B.1)
- tric-1B.2 (Trimeric intracellular cation channel type 1B.2)
- unc-68 (Ryanodine receptor)
- Y54E5A.5 (Polysaccharide biosynthesis domain-containing protein)

GO term: sarcoplasm
The cytoplasm of a muscle cell; includes the sarcoplasmic reticulum.
Identifier: GO:0016528
Parent terms: is a cytoplasm
Child terms with annotated genes: sarcoplasmic reticulum (24); junctional membrane complex (1)
